nrp2
Homo sapiens, Harmonizome dataset GeneRIF Biological Term Annotations

neuropilin 2. This gene encodes a member of the neuropilin family of receptor proteins. The encoded transmembrane protein binds to SEMA3C protein {sema domain, immunoglobulin domain (Ig), short basic domain, secreted, (semaphorin) 3C} and SEMA3F protein {sema domain, immunoglobulin domain (Ig), short basic domain, secreted, (semaphorin) 3F}, and interacts with vascular endothelial growth factor (VEGF). This protein may play a role in cardiovascular development, axon guidance, and tumorigenesis. Multiple transcript variants encoding distinct isoforms have been identified for this gene. [provided by RefSeq, Jul 2008] (NCBI Entrez Gene Database, 8828)

Set type: biological term
Association: gene-biological term associations from literature-supported statements describing functions of genes
Measurement: association by literature curation

Genes (18):
- CCL21 (C-C motif chemokine ligand 21)
- CXCL8 (C-X-C motif chemokine ligand 8)
- FLT4 (fms related receptor tyrosine kinase 4)
- GATA2 (GATA binding protein 2)
- IGF1R (insulin like growth factor 1 receptor)
- LMO2 (LIM domain only 2)
- NRP1 (neuropilin 1)
- NRP2 (neuropilin 2)
- PLXNA1 (plexin A1)
- PLXNA2 (plexin A2)
- PLXNA3 (plexin A3)
- PXN (paxillin)
- SEMA3A (semaphorin 3A)
- SEMA3F (semaphorin 3F)
- SEMA3G (semaphorin 3G)
- ST8SIA4 (ST8 alpha-N-acetyl-neuraminide alpha-2,8-sialyltransferase 4)
- TGFB1 (transforming growth factor beta 1)
- VEGFA (vascular endothelial growth factor A)
